# fatty-acyl-CoA biosynthetic process

Organism: Canis lupus familiaris
Source: Gene Ontology annotations
Aspect: biological process
Evidence codes: IEA electronic annotation

The chemical reactions and pathways resulting in the formation of a fatty-acyl-CoA, any derivative of coenzyme A in which the sulfhydryl group is in thiolester linkage with a fatty-acyl group.

Genes annotated directly (1):
- GCDH (glutaryl-CoA dehydrogenase): involved in, IEA

Further genes annotated to more specific terms (9):
ELOVL1 ELOVL7 ELOVL5 ELOVL6 ELOVL3 ACSL6 ELOVL4 ACSL5 ACAT1

Identifier: GO:0046949
Synonyms: fatty acyl CoA biosynthetic process; fatty-acyl-CoA anabolism; fatty-acyl-CoA biosynthesis; fatty-acyl-CoA formation; fatty-acyl-CoA synthesis
Parent terms: is a fatty-acyl-CoA metabolic process; is a acyl-CoA biosynthetic process; is a fatty acid derivative biosynthetic process
Child terms with annotated genes: long-chain fatty-acyl-CoA biosynthetic process (8); propionyl-CoA biosynthetic process (1)
